# Microglia cells, Cortices

Organism: Mus musculus
Source: singleCellBase
Tissue: Cortices

Markers, PMID 29220646 (1):
Ctss

Papers: Dissecting Cell-Type Composition and Activity-Dependent Transcriptional State in Mammalian Brains by Massively Parallel Single-Nucleus RNA-Seq
